Organism: Homo sapiens
Source: Enrichr library Rare Diseases AutoRIF ARCHS4 Predictions
Set type: genes associated with a disease
Resource: https://amp.pharm.mssm.edu/geneshot/

Genes (200):
RHOBTB3, AFF4, SLC16A3, PRNP, SEC61A1, SLC20A1, BMP1, PLOD1, TIMP2, CDC50A, RER1, APP, SDC4, FZD6, COL16A1, EVC, GOLPH3, TMEM63B, PTPRM, SEL1L, RAB11FIP5, PPIC, LIMA1, MICAL2, STEAP3,
PLAU, CAST, ADAM9, PTTG1IP, LAMC1, TNFRSF12A, ANXA2, PPIB, SNX33, ITGB6, PALM2AKAP2, ADAM12, TRIO, LAMC2, FN1, PSG7, BPNT2, CANX, ERGIC1, NPY4R2, ATP1A1, TMED2, SLC38A2, GNG12, JCAD,
CAPN2, KTN1, NDRG1, P3H2, SLC7A5, MMP10, ZNF395, ANXA5, NFE2L1, HTRA1, DDR2, TINAGL1, ITGB1, ATRN, PDIA4, SETD7, CAV1, TMED9, ANO6, NT5E, CH507-42P11.8, LMNA, CLMP, ITGA3, PARVA,
PXDC1, PRL, AFAP1, B4GALT1, ANGPTL2, PTPRK, GPR107, SLC39A7, PLK2, YAP1, LMAN1, EPAS1, RPN1, SGK1, RP11-15E1.6, CHST3, LRRC8A, CTNNA1, ITGAV, PLOD2, TM9SF3, NTSR2, FSTL3, ITGB5, TPM4,
PKM, CHPF2, CALU, LIFR, CD59, CD44, TBC1D9B, ATP2C1, HEG1, BACE2, NDST1, APLP2, ACTN4, SURF4, CHI3L1, SGMS2, NPTN, SRPX, MRC2, SERINC3, TANC1, LAMB1, TNFRSF21, LGALS3BP, LAMB2,
COL12A1, CDC42BPB, EXT1, SCARB2, FAM120A, LGALS1, MAP4, FLNB, F3, SDF4, MYO1B, KIFC3, RHOC, CALR, EXT2, MYOF, FKBP9, HDLBP, MPZL1, MYO1C, SDC1, COL5A2, BCAR3, EIF4G1, CD151,
TMTC1, KIRREL1, LTBP1, RRBP1, PFKP, PTPN11, COL1A2, PVR, PRKAG2, S100A16, ZDHHC5, KDELR2, KDELR3, CRTAP, TEAD1, CHPF, LDHA, PDIA3, ITGA2, GALNT2, GANAB, NPY4R, COPG1, PPFIBP1, LMO7,
P4HB, CPD, OSMR, CTSF, RAB7A, NIBAN2, TRAM1, MMP14, EHD2, ECE1, EGFR, CNOT12, GPC1, PLXNB2, GOLIM4, SRPX2, PZP, SH3PXD2A, PSG8, ESYT2, MET, IL6ST, CLIC4, ATP2B4, ASPH

Gene set: Delayed membranous cranial ossification
